acromelic frontonasal dysostosis
Homo sapiens, Alliance of Genome Resources disease annotations

A dysostosis characterized by cranium bifidum, severe hypertelorism, median cleft lip and palate, nasal bifurcation, brachycephaly, large fontanelle, tibial hemimelia, preaxial polydactyly of the feet and brain malformations and that has material basis in heterozygous mutation in the ZSWIM6 gene on chromosome 5q12.

Identifier: DOID:0060342
Synonyms: AFND; Toriello syndrome
Parent terms: is a autosomal dominant disease; is a Mandibulofacial Dysostosis
Evidence codes: IAGP association of genotype and phenotype

Associated genes (1):
- ZSWIM6 (zinc finger SWIM-type containing 6): implicated, IAGP
